Organism: Homo sapiens
Source: miEAA, miRBase Seed family mature

microRNAs (1):
hsa-miR-3938

microRNA set: AUUCCCU
